Organism: Homo sapiens
Source: ChEA3 tissue library, ovary
Content: genes co-expressed with the factor in samples of this tissue

Co-expressed genes (300):
MRPS2, PHF19, NKX2-8, ATAD3A, GPRIN1, CDC20, HMGA1, ENTR1, GRWD1, NUDC, BOP1, CDC37, EIF5A, PKMYT1, CCDC86, CDC42EP2, TCOF1, WDR5, BATF3, NOC4L, SGTA, KRTAP2-3, NCLN, CLMB, TWIST2,
CLUH, PA2G4, RUVBL2, GAPDH, PLK1, PITX1, TK1, MRM3, DOHH, BAX, FOSL1, RRS1, RECQL4, RRP7A, GNA15, PELP1, PXN, FOXM1, ANKRD63, TUBA1C, SNAPC2, DAZAP1, SLC52A2, AP2S1, CDCA8,
MCM5, FOXD1, MED22, PSMD2, TOMM40, MPRIP, WRAP53, RP11-573D15.1, PROSER2, LAYN, AGPAT2, CDT1, RPRML, PKN3, GEMIN4, VSTM1, SRM, PTBP1, WDR18, CLTB, UBE2S, CDCA4, SENP3-EIF4A1, MRPL12, TUBG1,
FXN, KIF2C, MRTO4, LMNB2, TUBB4B, HNRNPM, FJX1, GTSE1, TONSL, WNT5B, CTPS1, NLE1, MPDU1, KHSRP, PPRC1, TMEM250, CDC45, SLX9, ZNF668, DTYMK, CTDNEP1, ZMYND19, EGFL7, TMEM109, NRGN,
PUSL1, SMTN, NT5C, IMP4, WDR46, SURF6, SNRPA, UHRF1, MRPL37, SSRP1, MRPL38, B4GALT2, IFRD2, YKT6, CLPP, TLCD3A, EMP3, UBE2SP2, COTL1, CDH4, URM1, PPM1G, BCL2L12, OVCA2, TOE1,
TIMM44, RANGAP1, TAX1BP3, GNGT2, MRPL23, CDCA5, VIM, THOP1, TNFRSF12A, TYMS, VARS1, ELAC2, GINS2, CAVIN1, KPTN, EMC8, MARCHF4, UCK2, PDLIM7, PDF, ZNF787, SACK1G, PLD6, H2AX, POLD1,
PNP, PLEK2, EXOSC4, SIGMAR1, AEN, PSME3, TMEM177, PAXX, SURF2, DNLZ, PMPCA, KRT33B, MT2A, OXCT2, LRRC20, PYY2, BAIAP2L2, FXR2, SF3A2, CENPO, SYDE1, EBNA1BP2, CAMK2N2, TUBB6, MAP2K2,
C11orf68, TIMM22, FEN1, CORO1C, RPSAP22, SPOUT1, CTB-50L17.10, DDX56, ABI3, ALYREF, PAQR4, DAPK3, POLR3H, HAUS7, POLDIP2, PRMT1, SNRPB, RNF126, PARVB, KIF18B, TPD52L2, RCC1, ADRB2, RPS15P5, MRPL4,
EMC6, AKT1S1, PERM1, MLLT1, EIF3G, HSF1, CCDC137, MON1A, RAD51, MCIDAS, EIF3B, YDJC, CCDC85B, DCUN1D5, SENP3, TRAF2, WDR77, SSNA1, CISD3, LY6K, ACOT7, RP11-174O3.3, E2F4, PFN1, GADD45GIP1,
ADM5, POLR3G, MAF1, PRPS1, RBM14, TMEM171, MICALL1, KATNB1, SIRT6, CDK2, TRAP1, EEF1D, AMOTL2, PHB1, PRPF19, CDC25A, ZNF408, GFER, NUP93, LRRC59, POLD2, CENPM, PGP, PINX1, NTSR1,
ADISSP, CCT7, ERCC2, GATAD2A, NFKBIL1, PPIF, AP2M1, ARHGDIA, C19orf25, SLC7A6, CHMP1A, SPINDOC, BCAR3, CTB-60B18.6, NOSIP, ORAI1, POLR1E, TSR3, MED19, C8orf58, PSRC1, RP11-466G12.2, RABL6, PRMT5, ECSCR,
LIG1, RPA1, AL161905.1, SLC39A3, C9orf40, CDC6, PSMC3IP, HROB, POP1, PPIAP29, CTB-60B18.10, CDC34, MLF2, SNF8, CATSPERZ, SAE1, DNMT1, TBC1D2, ZWINT, MRGBP, PPAN, NSMF, SMARCD1, EHD1, PDXP

Transcription factor: TEAD4 (TEA domain transcription factor 4)
